MYCN 18555785 ChIP-Seq MESCs Mouse
Mus musculus, Enrichr library ChEA 2022

Study: PMID:18555785
Set type: target genes near binding peaks of a transcription factor in ChIP experiments
Resource: https://maayanlab.cloud/chea3/

Genes (1668):
Abca1, Abca3, Abcb4, Abcc1, Abcc10, Abcd3, Abcf1, Abcf3, Abcg1, Abhd1, Abhd10, Abhd4, Acaa2, Acad10, Acad11, Aco2, Acot7, Acox1, Acp5, Acrbp, Acsl1, Actr2, Adam17, Adar, Adh5,
Adipor1, Adk, Adnp, Adprh, Adrm1, Afg2a, Agpat5, Ahi1, Akap12, Akap8l, Akap9, Alad, Aldh18a1, Aldh1a2, Aldh3a2, Aldh6a1, Aldh7a1, Alg1, Alg13, Alg5, Alg6, Alkbh5, Amacr, Amdhd2, Amfr,
Ammecr1l, Ampd2, Anapc10, Anapc7, Ankmy2, Ankra2, Ankrd11, Ankrd12, Ankrd17, Ankrd24, Ankrd37, Anp32b, Anp32e, Anxa7, Ap1g1, Ap1g2, Ap2a2, Ap2m1, Ap3m1, Ap4b1, Ap4m1, Apba1, Apbb2, Apbb3, Apex1,
Apip, Appl1, Arf6, Arhgdia, Arhgef17, Arhgef7, Arid1a, Arid4a, Arid4b, Arl2, Arl3, Arl6, Arl6ip1, Arl6ip6, Arpc1a, Arpc2, Arpc4, Arpc5l, Arrb2, Arrdc1, Asb7, Aspscr1, Ass1, Aste1, Asxl2,
Atad1, Atf1, Atf2, Atf7, Atg4b, Atg5, Atp11a, Atp6v0d1, Atp6v1a, Atp6v1d, Atp6v1g2, Atp6v1h, Atp7a, Atp7b, Atpaf2, Atrnl1, Atxn2, Atxn3, Aurka, Aurkaip1, Avpi1, Azi2, Azin1, B3galnt2, B3gnt7,
B4galnt4, B4galt1, B4galt4, Bag4, Bak1, Banp, Bbc3, Bcap29, Bcat2, Bckdha, Bcl7c, Birc5, Bloc1s3, Bnip1, Bola2, Boll, Bptf, Brap, Brca2, Brd1, Brd3, Brd4, Brd8, Brd9, Brpf1,
Brwd1, Bsg, Btaf1, Btbd1, Btbd10, Btbd9, Btg2, Btg3, Bud31, Bzw1, Cacng3, Cacybp, Calm1, Calm2, Calm3, Camk2d, Camk2g, Capza2, Carm1, Catsper2, Cbfa2t2, Cbl, Cbr4, Cbx5, Cc2d1a,
Ccar1, Ccdc124, Ccdc126, Ccdc134, Ccdc14, Ccdc18, Ccdc59, Ccna2, Ccnb1, Ccnc, Ccne1, Ccne2, Ccnf, Ccng1, Ccni, Ccnj, Ccnl2, Ccny, Ccpg1, Cct3, Cct6a, Cct8, Cd2ap, Cd2bp2, Cdc123,
Cdc14b, Cdc20, Cdc42bpb, Cdc42ep3, Cdc42se1, Cdc73, Cdh1, Cdipt, Cdk7, Cdk8, Cdk9, Cdkl3, Cdkn2aip, Cdt1, Cdv3, Cenpl, Cenpm, Cenpp, Cenpq, Cep57, Cep68, Cep76, Cetn3, Cfap184, Cfdp1,
Chac1, Chaf1b, Chchd4, Chek2, Cherp, Chmp2a, Chmp5, Chmp7, Chordc1, Chrna7, Chst12, Chsy1, Chuk, Ciapin1, Cib1, Cited2, Ciz1, Ckap4, Cks2, Clasp1, Clcn3, Clint1, Clk2, Clk4, Cln3,
Clns1a, Clock, Clpp, Clptm1l, Cltc, Clybl, Cmas, Cmtm4, Cnih4, Cnnm1, Cnot2, Cnot3, Cnot4, Cnr1, Cog4, Cog8, Coil, Commd10, Commd5, Commd9, Cope, Coq4, Coq9, Coro2b, Cox15,
Cox18, Cox5a, Cpe, Cpxm1, Crat, Crebl2, Creld1, Crkl, Crtc1, Cry1, Cry2, Cryz, Csde1, Cstf1, Cstf2, Ctbp2, Ctbs, Ctcf, Ctdp1, Ctnna3, Ctnnd1, Cul3, Cwf19l2, Cyb561, Cyb5b,
Cyb5r2, Cyc1, Cyfip1, Ahrr, Cyp39a1, Daam1, Dars2, Daxx, Dazap1, Dbi, Dbp, Dcakd, Dcp1a, Dcun1d5, Ddah1, Ddb1, Ddit3, Ddx20, Ddx27, Ddx28, Ddx31, Ddx3x, Ddx42, Ddx49, Ddx5,
Ddx6, Deaf1, Dedd, Def6, Denr, Depdc1b, Derl2, Derl3, Dgat2, Dgkz, Dhps, Dhrs1, Dhrs13, Dhx29, Dhx33, Dhx35, Dhx9, Dicer1, Dimt1, Dlc1, Dlg1, Dlgap4, Dll4, Dnaaf19, Dnaja3,
Dnajb1, Dnajb11, Dnajb9, Dnajc1, Dnajc11, Dnajc16, Dnajc2, Dnttip2, Dohh, Dot1l, Dpagt1, Dph1, Dph5, Dpp8, Dpp9, Dpy19l4, Dpysl2, Dr1, Dsn1, Dtx4, Dtymk, Dus1l, Dut, Dynll1, Dyrk1b,
Dyrk3, E2f1, E2f7, Ece2, Echdc1, Ect2, Edem2, Eef2k, Efhd2, Ehd1, Ehmt2, Eid1, Eid2, Eif1b, Eif2b1, Eif2b3, Eif2s1, Eif4a1, Eif4a2, Eif4g1, Eif4g2, Eif4h, Eif5, Eif5a, Eif5a2,
Elf1, Elk4, Ell, Elovl4, Elovl6, Eme1, Enah, Enc1, Eno1, Eno3, Enoph1, Entpd4, Entpd6, Ep300, Ephb3, Epm2aip1, Eps15l1, Ercc6, Ercc8, Ergic3, Erh, Erlin1, Esf1, Espl1, Esrra,
Etaa1, Etfa, Exoc8, Exosc4, Exosc8, Ext2, Ezh2, Fabp3, Fads2, Faf1, Farsa, Fastkd2, Fbl, Fbln1, Fbxl18, Fbxl5, Fbxo22, Fbxo30, Fbxo36, Fbxo45, Fbxo5, Fbxo8, Fbxw2, Fchsd2, Fdx1,
Fen1, Fgd4, Fgfrl1, Fignl1, Fip1l1, Fiz1, Fkbp2, Fkbp3, Fkbp5, Fkbp6, Flcn, Fmnl3, Fn1, Fnbp4, Fndc3a, Fndc3b, Fosl2, Foxa3, Foxh1, Foxj3, Foxm1, Foxo1, Foxp4, Foxred2, Fth1,
Fto, Ftsj3, Fut8, Fyn, G3bp2, G6pc3, Gabarap, Gabpb1, Gabpb2, Gabra5, Gadd45g, Gadd45gip1, Galnt11, Gan, Ganab, Gba2, Gclc, Gclm, Gdap2, Gdpd1, Gfm2, Gfpt1, Gga3, Ggnbp2, Ggps1,
Gipc1, Gk5, Glg1, Gli2, Glod4, Glrx2, Glrx5, Gls, Gls2, Glud1, Gmcl1, Gmppb, Gnao1, Gnaz, Gnb1, Gnl2, Gnl3l, Gnpat, Gnpnat1, Gnptab, Golga1, Golga2, Gosr1, Gosr2, Gpam, Gpbp1,
Gpbp1l1, Gpc2, Gpd1l, Gpr176, Gpr180, Gpr19, Gps1, Gpt2, Grn, Grpel2, Gtf2a1, Gtf2f2, Gtf2h1, Gtf2h3, Gtf2ird2, Gtf3c2, Gtf3c3, Gtf3c4, Gtpbp4, Gtpbp6, Guk1, Gys1, Gzf1, Hacl2, Hagh,
Hars2, Hat1, Hbp1, Hcfc1, Hdac2, Hdac3, Hdgf, Hdhd2, Hdlbp, Heatr3, Helz, Herc2, Herc4, Herpud1, Herpud2, Hes1, Hfm1, Hhex, Hibadh, Hif1a, Hip1, Hltf, Hmg20a, Hmgb2, Hmgcr,
Hmox1, Hormad1, Hoxc13, Hps5, Hps6, Hs2st1, Hs6st1, Hsd17b11, Hsf1, Hsp90aa1, Hspa14, Hspa9, Hspbap1, Hspe1, Hyou1, Dap, Idi1, Idua, Ier5l, Ifnar1, Ifrd1, Ift140, Ift20, Ift38, Ift54,
Ift80, Igfbp2, Ighmbp2, Igsf9, Ilk, Imp4, Impdh2, Ing5, Inhbe, Rif1, Insr, Ints12, Ints2, Ints3, Ints6, Ipo13, Ipo7, Ipo8, Ippk, Iqcg, Iqck, Irak1bp1, Irs2, Isca1, Iscu,
Isg20l2, Itgb3bp, Itpr1, Itpr3, Ivns1abp, Jagn1, Jak2, Jam2, Jmy, Jrk, Junb, Kbtbd3, Kbtbd4, Kbtbd8, Kcmf1, Kcnma1, Kctd20, Kctd5, Kctd9, Keap1, Khdrbs1, Khk, Kif15, Kif20a, Kif2a,
Kin, Kit, Klf15, Klf16, Klf9, Klhdc4, Klhl12, Klhl7, Kntc1, Kpna1, Kpna3, Kras, Ksr1, Lamc1, Lap3, Lcorl, Ldb1, Ldha, Ldhb, Lefty1, Lemd2, Lemd3, Leng8, Letm1, Lfng,
Lias, Lif, Lig1, Lig3, Lims1, Lipe, Lmln, Lmnb1, Lnpep, Lrba, Sap25, Lrig3, Lrp6, Lrrc1, Lrrc14, Lrrc2, Lrrc40, Lrrc41, Lrrc42, Lrrc57, Lrrc58, Lrrc59, Lrrc8a, Lrrc8b, Lrrc8d,
Lrrfip1, Lrsam1, Lsg1, Lsm1, Lsm11, Lsm14a, Lsm2, Lsm3, Lsm7, Lsm8, Lypla1, Lyrm4, Lyst, Lzic, Maf1, Mafg, Bap1, Magi1, Man1b1, Manea, Maoa, Map1lc3b, Map2k4, Map2k5, Map2k6, Map2k7,
Map3k1, Map3k10, Map3k4, Map3k9, Map4k3, Mapk1, Mapk7, Mapk9, Mapkapk5, Mapt, Mark2, Mast1, Mat2a, Mat2b, Matr3, Max, Mbd1, Mbd2, Mbd6, Mboat2, Mbtd1, Mbtps1, Mcfd2, Mcm3, Mcm3ap,
Mcm4, Mcm8, Mcoln1, Mcph1, Mcts2, Mdh1b, Me2, Mef2a, Mef2d, Metap1, Metap2, Mettl3, Mettl4, Mettl6, Mfap3, Mfap3l, Mfsd11, Mgll, Mid1ip1, Mipep, Mitd1, Mkrn1, Mks1, Mlf2, Mllt1,
Mllt10, Mllt11, Mlxip, Mmaa, Mnt, Mocs2, Mgat1, Mgat2, Morc3, Morf4l2, Mpdu1, Mphosph10, Mrpl1, Mrpl12, Mrpl13, Mrpl16, Mrpl18, Mrpl20, Mrpl21, Mrpl30, Mrpl32, Mrpl41, Mrpl43, Mrpl44, Mrpl45,
Mrpl47, Mrpl49, Mrpl51, Mrpl52, Mrpl9, Mrps16, Mrps18a, Mrps18b, Mrps2, Mrps27, Mrps5, Mrps9, Msh2, Msh6, Msi2, Mt3, Mtbp, Mtch2, Mtdh, Mtf2, Mtfr1, Mtg1, Mthfsd, Mtmr12, Mtmr4,
Mtrr, Mtss1, Mvd, Mxd3, Mxd4, Mybbp1a, Mycbp, Mycn, Myh10, Myl4, Myo9b, Nanog, Nanos1, Napa, Napg, Narf, Nasp, Nat9, Ncan, Ncapd2, Ncapd3, Ncaph2, Ncbp2, Ncdn, Nck1,
Nckap1, Ncoa1, Ncoa4, Ncoa5, Ncor1, Ndor1, Ndufa13, Ndufa7, Ndufab1, Ndufaf1, Ndufb11, Ndufb2, Ndufb5, Ndufs1, Ndufs7, Negr1, Neil2, Nek11, Nek2, Nek4, Nf2, Nfat5, Nfatc2, Nrf1, Nfe2l2,
Nfkbil1, Nfs1, Nfxl1, Nhlrc2, Nid2, Nip7, Nipsnap1, Nipsnap3a, Nkiras1, Nme3, Nmnat1, Nmral1, Nmt2, Nnt, Noc3l, Noc4l, Nol11, Nol7, Nol8, Notch1, Notch2, Npat, Npepps, Nphp4, Npm1,
Nppb, Npr1, Nptn, Nr1d1, Nr2f6, Nrbf2, Nsd1, Nsf, Nsl1, Nsun2, Nsun3, Nt5dc3, Ntan1, Nucks1, Nucleolin, Nudcd2, Nudcd3, Nudt3, Nudt9, Nuf2, Nup133, Nup188, Nup210, Nup214, Nup50,
Nup62, Nup93, Nupr1, Nutf2, Ociad1, Odc1, Odf2, Ogdhl, Ogg1, Ogt, Opa3, Ormdl3, Osbpl1a, Osbpl8, Osgep, Osgin2, Ostm1, Otub1, Oxnad1, Oxr1, P2ry2, P4ha2, P4hb, Pa2g4, Pabpc1,
Paics, Pam, Papola, Pard6b, Parg, Park7, Parp1, Parp11, Parp12, Parp2, Parp3, Patz1, Paxip1, Pbx3, Pcbp1, Pcdhga1, Pcgf6, Pck2, Pcmt1, Pcna, Pcnp, Pcnt, Pdap1, Pde4a, Pde8a,
Pdhb, Pdlim1, Pdxk, Pecr, Pelp1, Per1, Per2, Pes1, Pfdn5, Pfn1, Pfn4, Pgam1, Pgd, Pgm2l1, Phactr4, Phb2, Phf12, Phf21a, Phf5a, Phf7, Phf8, Phkb, Phlda1, Phlda3, Phospho1,
Phyh, Picalm, Pigg, Pigp, Pigv, Pigw, Pih1d1, Pih1d2, Pik3c3, Pik3r2, Pim1, Pim3, Pisd, Pitpnb, Pitpnc1, Pitrm1, Pla2g6, Pld3, Plekha1, Plekha3, Plekhf2, Plekhg3, Plekhg4, Plekhj1, Plscr3,
Plxnb1, Pms2, Pnpla6, Pnpla7, Pnrc2, Pola2, Poldip2, Pole, Polg2, Polh, Rpa2, Polr1e, Polr2a, Polr2b, Polr2d, Polr2i, Polr3a, Polr3b, Polr3e, Pom121, Pop1, Pop7, Pou2f1, Pou3f1, Ppa1,
Ppcs, Ppia, Ppif, Ppig, Ppil3, Ppil4, Ppm1g, Ppm1h, Ppm1l, Ppp1r10, Ppp1r12a, Ppp1r15b, Ppp1r7, Ppp2cb, Ppp4c, Prdx2, Prdx4, Prdx5, Prep, Prepl, Prim2, Prkab1, Prkaca, Prkar2a, Prkcsh,
Prpf3, Prpf31, Prpf38a, Prpf6, Prr11, Psat1, Psen1, Psma2, Psma7, Psmb3, Psmb4, Psmc1, Psmc2, Psmc5, Psmd5, Psme3, Psme4, Pspc1, Psph, Pstk, Ptbp1, Ptcd2, Ptcd3, Ptdss2, Ptges2,
Ptma, Ptp4a1, Ptpn1, Ptprg, Ptprs, Pum2, Pura, Purb, Pus1, Pxk, Pycr1, Qrich1, Qtrt1, Rab10, Rab12, Rab21, Rab24, Rab30, Rab33b, Rab3il1, Rab5a, Rab8a, Rab8b, Rabgap1, Rabggtb,
Rabl3, Rac1, Rad1, Rad17, Rad18, Rad23b, Rad51ap1, Rad51c, Raf1, Ralgds, Raly, Ran, Ranbp2, Ranbp9, Rap1gds1, Rarg, Rars2, Rasal2, Rasgef1c, Rassf1, Rbbp4, Rbbp6, Rbbp8, Rbks, Rbl1,
Rbm19, Rbm4, Rbm4b, Rbm8a, Rcbtb1, Rcc2, Rcor2, Rdx, Recql4, Reep3, Rela, Rerg, Rev1, Rev3l, Rexo2, Rfc5, Rfng, Rfx1, Rfxank, Rgl1, Rgl2, Rhbdd3, Rhot1, Rhpn2, Ribc1,
Ring1, Riok2, Rnd2, Rnf121, Rnf126, Rnf13, Rnf130, Rnf139, Rnf149, Rnf166, Rnf167, Rnf17, Rnf185, Rnf20, Rnf24, Rnf32, Rnf4, Rnmt, Rnpepl1, Rom1, Rpa1, Rpap1, Rpl13a, Rpl14, Rpl19,
Rpl3, Rpl35a, Rpl38, Rpl41, Rpl9, Rplp2, Rpp38, Rps11, Rps16, Rps20, Rps21, Rps26, Rps28, Rps29, Rps4x, Rps6ka6, Rragb, Rragc, Rrm1, Rrm2, Rrp9, Rtn4r, Rusc2, Ruvbl2, Rwdd1,
Rxrb, Rybp, Ryr2, S100pbp, Sae1, Safb2, Sap18, Sap30, Sart3, Sash1, Sass6, Sat1, Sav1, Sbno1, Sc5d, Scamp5, Scand1, Scap, Scrib, Sdc4, Sdf4, Sec11a, Sec24c, Sec31b, Sec61a1,
Sec61b, Secisbp2, Sema4g, Sema6a, Senp1, Senp3, Senp5, Sephs2, Serbp1, Serf2, Sertad2, Sesn1, Set, Setd1a, Aig1, Sgta, Sgtb, Sh2b2, Sh2b3, Sh3bp5l, Shc1, Sil1, Siva1, Skil, Slbp,
Slc10a7, Slc12a8, Slc12a9, Slc15a4, Slc16a1, Slc16a13, Slc17a5, Rfc1, Slc19a1, Slc1a4, Slc20a1, Slc25a1, Slc25a13, Slc25a16, Slc25a26, Slc25a27, Slc25a28, Slc25a3, Slc25a32, Slc25a39, Slc25a40, Slc26a2, Slc27a3, Slc2a6, Slc30a1, Slc30a6,
Slc30a7, Slc31a2, Slc33a1, Slc35b1, Slc35e1, Slc35e3, Slc38a12, Slc39a13, Slc39a6, Slc44a1, Slc7a5, Slc7a6os, Slc7a7, Slc9d1, Sltm, Smad3, Smad7, Smap1, Smarca4, Smarcad1, Smarcd1, Smc1a, Smc3, Smc4, Smcr8,
Smg5, Smndc1, Smurf2, Smyd4, Snai1, Snai2, Snai3, Snapc4, Snapc5, Snd1, Snn, Snrpa1, Snrpg, Sntb2, Snx17, Snx5, Snx8, Socs2, Socs3, Socs4, Socs5, Sod1, Sorl1, Sos1, Sox2,
Sp1, Sp4, Spag5, Spast, Spata1, Spats2, Spesp1, Spin1, Spop, Spred1, Spred2, Add1, Srfbp1, Srgap2, Srm, Srp19, Srprb, Srrm1, Srrm2, Ss18, Ssr1, Ssr4, Ssrp1, St13, St3gal1,
Stag1, Stag3, Stam, Stam2, Stard6, Stat3, Stil, Stim2, Stk10, Stk16, Stk31, Stk40, Stmn1, Stt3a, Stx12, Stx16, Stxbp4, Suds3, Sumf1, Sumo2, Sumo3, Supt3, Supv3l1, Surf1, Surf6,
Suz12, Svil, Syf2, Syncrip, Synj2, Sypl2, Syt5, Tacc1, Taf12, Taf15, Taf5, Taf5l, Taf9, Tanc1, Taok1, Tapt1, Tas1r1, Tatdn2, Tax1bp3, Tbc1d1, Tbc1d10b, Tbc1d17, Tbc1d2, Tbc1d22a, Tbc1d24,
Tbc1d25, Tbc1d7, Tbcb, Tbcc, Tbcel, Tbk1, Tbl1x, Tbl2, Tbp, Tbrg4, Tcea2, Tcf15, Tcf25, Tcp1, Tcp11, Tdrd1, Tdrd3, Tef, Tert, Tex22, Tfb1m, Tfpt, Tfrc, Tgif2, Thap11,
Thap2, Them4, Thoc1, Thop1, Thumpd3, Tia1, Tigd5, Timm10, Timm23, Timm44, Timm9, Tle6, Tlk1, Tm9sf2, Tm9sf3, Tmc6, Tmco1, Tmed2, Tmem132a, Tmem169, Tmem41b, Tmem42, Tmem43, Tmem44, Tmem65,
Tmem97, Tmub1, Tnfaip1, Tnfaip3, Tnfaip8l1, Tnk2, Tnpo3, Tom1l1, Tomm20, Tomm34, Tomm40, Tomm7, Top1, Top2a, Topors, Tpd52l2, Tpp2, Tpr, Tpx2, Traf7, Tram1, Trappc1, Trappc5, Triap1, Trim2,
Trim23, Trim25, Trim26, Trim59, Trip12, Trip6, Trpc4ap, Trpm7, Tsc1, Tsen34, Tsn, Tssk6, Ttc13, Ttc14, Ttc19, Ttc21a, Ttc21b, Ttc4, Ttll12, Tuba1b, Tubd1, Tubgcp5, Tufm, Txlna, Txndc11,
Txndc9, Txnrd1, Txnrd2, Tyms, U2af1, Ubb, Ubc, Ube2b, Ube2c, Ube2d2a, Ube2d3, Ube2e3, Ube2i, Ube2n, Ube2q1, Ube2q2, Ube2s, Ube3a, Ube3b, Ubfd1, Uba52, Ubl3, Ubl7, Ubqln4, Ubtd1,
Ubtd2, Uchl3, Uchl5, Uckl1, Ugp2, Uhrf2, Ulk2, Unc45a, Uqcrh, Usp1, Usp10, Usp12, Usp15, Usp16, Usp28, Usp4, Usp42, Usp6nl, Uspl1, Vac14, Vapa, Vdac1, Vdac2, Vps18, Vps26b,
Vps33b, Vps36, Vps52, Vps54, Vrk3, Vwa2, Wac, Wdfy1, Wdhd1, Wdr27, Wdr4, Wdr53, Wdr59, Wdr6, Wdr70, Wdr77, Wfs1, Wipf1, Wipf2, Wipi1, Wipi2, Wnt9a, Wtap, Wwp1, Wwp2,
Xbp1, Xkr5, Xkr8, Xpc, Xpnpep1, Xpnpep3, Xpo4, Xpo5, Xpo6, Xpot, Xrcc4, Xrcc5, Xrn2, Ybx1, Yes1, Yif1a, Yipf3, Ylpm1, Ypel1, Yrdc, Ywhae, Yy1, Zbed3, Zbed4, Zbtb1,
Zbtb12, Zbtb25, Zbtb26, Zbtb37, Zbtb40, Zbtb44, Zbtb6, Zbtb8os, Zbtb9, Zc3h11a, Zc3h13, Zc3h14, Zc3h8, Zcchc7, Zdhhc12, Zdhhc16, Zdhhc21, Zdhhc23, Zdhhc3, Zdhhc5, Zfand3, Zfp3, Zfp36l2, Zfp41, Zfp57,
Zfp62, Zfp64, Zfp90, Zfr, Zfyve16, Zkscan2, Zmat5, Zmym6, Zmynd19, Znrf2, Zpbp2, Zswim5, Zwilch, Zzef1, Zzz3
